GO term: potassium ion import across plasma membrane
Species: Schizosaccharomyces pombe
Database: Gene Ontology annotations
Description: The directed movement of potassium ions from outside of a cell, across the plasma membrane and into the cytosol.
Identifier: GO:1990573
Parent terms: is a potassium ion transmembrane transport; is a inorganic cation import across plasma membrane
Aspect: biological process
Evidence codes: IBA biological aspect of ancestor; IDA direct assay; IGI genetic interaction

Genes annotated directly (2):
- trk1 (plasma membrane potassium ion transmembrane transporter Trk1): involved in, IGI with trk2 PMID:10629185; IDA PMID:9139127; IBA
- trk2 (plasma membrane potassium ion transmembrane transporter Trk2): involved in, IGI with trk1 PMID:10629185; IBA
